Organism: Schizosaccharomyces pombe
Source: PomBase single-locus phenotype annotations

Genes whose perturbation gives this phenotype (1):
- hht1 (histone H3 h3.1): hht1-K14R (amino_acid_mutation, Not assayed or wild type, Western blot assay) PMID:31468675; hht1-K14A (amino_acid_mutation, Not assayed or wild type, Western blot assay) PMID:31468675

Phenotype: decreased histone H3-K14 ubiquitination during vegetative growth
A cellular process phenotype observed in the vegetative growth phase of the life cycle in which ubiquitination of lysine at position 14 of histone H3 occurs to a lower extent than normal.
Identifier: FYPO:0007075
Synonyms: decreased histone H3K14 ubiquitination during vegetative growth; reduced histone H3-K14 ubiquitination during vegetative growth
Parent terms: is a abnormal histone ubiquitination during vegetative growth
